# Breast_van'tVeer02_70genes_Mammaprint

Organism: Homo sapiens
Source: GeneSigDB
Tissue: Breast
Study organism: Human
Platform: Agilent Array (custom)
Source paper: PMID 11823860, Figure21

70 good and poor prognostic marker genes (mammaprint) extracted from Figure 2  This genelist was manually extracted.  Since the 70 gene signature was derived from the 231 signature. The probesets in the 231 geneset (Supplementary Table 2 http://www.nature.com/nature/journal/v415/n6871/extref/415530a-s9.xls) which were listed in lab

Genes (58):
CDCA7, OXCT1, CCNE2, ADGRG6, MSANTD3, TMEM74B, PLAAT1, CENPA, MCM6, IGFBP5, NMU, RAB6B, UCHL5, AP2B1, CDC42BPA, TGFB3, NDC80, SMIM5, PRC1, FGF18, NUSAP1, LIN9, CMC2, EBF4, STK32B,
FLT1, MELK, ESM1, RUNDC1, ECI2, DTL, EXT1, SERF1A, ZNF385B, MMP9, GNAZ, QSOX2, MS4A7, RFC4, BBC3, ECT2, AC010531.1, LPCAT1, GMPS, GPR180, SLC2A3, TSPYL5, COL4A2, ORC6, DHX58,
ALDH4A1, DCK, SCUBE2, GSTM3, CCN4, DIAPH3, PALM2AKAP2, PITRM1
